TAS2R20 IDG GPCR ARCHS4 coexpression
Homo sapiens, Enrichr library ARCHS4 IDG Coexp

Set type: genes whose expression correlates most with the named gene across public RNA-seq samples
Resource: http://amp.pharm.mssm.edu/archs4

Genes (299):
BTN2A2, RPL7P27, SKIDA1, ILRUN, DPAGT1, OR1J1, RP11-63K6.1, CSNK1G1, RP11-51F16.9, WDR26, TNRC6A, ELMO2P1, KCNMB3, ZNF286B, USP9YP14, CTC-421K24.1, AKAP6, AC124914.3, SMCHD1, UBA6, RP11-608O8.2, EXOG, DUOXA1, EFCAB9, RP11-460N20.4,
PCDHGB9P, ATAD2B, R3HDML, RP11-248J23.5, CTAGE6, EXO5, RP11-348H3.2, SRGAP2B, LEMD3, ELOCP19, CTC-260E6.9, ZFPM2, ZNF90P2, LDLRAD2, KAT6B, HYCC1, CTD-3105H18.5, AC004938.5, PRAMEF1, BRMS1L, CH17-53B9.2, AC000041.10, CHRNA1, FAM197Y9, NAIP,
CXXC1P1, ZBTB41, CADPS, SLC5A3, XXBAC-B562F10.11, MAN1A2, RP11-382A20.1, RP11-490K7.4, TUB, KIAA0753, MAPRE1P1, KLHL5, ZNF514, SHANK2, BLTP1, SCN2A, BTAF1, CYP2J2, DSCR4, BAZ2A, EFNA5, GPR75, AL354822.1, RUNX1T1, GADD45G,
RASSF4, ZNF572, FAM171A1, PPRC1, SOWAHC, RP11-334L9.1, SECISBP2L, MAP1B, OR51B5, FGF14, RP11-203I2.2, NIM1K, TTC3P1, ZNF805, INSR, SHISA2, AGO1, ZNF12, DZANK1, AC006116.20, TCERG1, ANKRD18EP, UBXN2B, SDAD1P2, RP11-78F17.3,
MAPK1IP1L, KLHL2, POGZ, TAS2R18P, NTF3, SIMC1, SLX9P1, AC006538.4, ANAPC1, RP11-15J10.9, SGPL1, USP7, NCOA2, RP11-540B6.2, PUM1, RPS15AP3, CREBRF, TVP23CP1, CDH7, RP11-844P9.2, GJA1P1, RPL21P121, KNTC1, AMMECR1, TOP3A,
CCSAP, LYARP1, MYCBP2, DPYSL2, HMGCLL1, WWC2, AC002310.10, MYBPH, PYDC1, AC011290.5, BMP5, VENTXP3, AC009120.3, TGIF2P1, ELP2, RP4-682C21.2, CTC-559E9.13, RTL6, ZNF567, ZDBF2, LCOR, TP53BP1, TMPRSS5, EPHA5, SLFN12,
OGT, ZRSR2, ZKSCAN8P1, BTNL10P, SMG1P1, TRIM55, RP11-346C16.1, RNF146, OTUD3, RANBP3L, SNX11, RP11-453E17.4, RP3-391O22.1, SLC25A5P5, EIF4B, AHCTF1, RMND5A, GS1-124K5.2, CTC-470C15.1, PRKD3, SUGT1P1, RP3-419C19.3, AC016894.1, TIGD1, RP11-1267H10.2,
UAP1L1, LINC00431, USPL1, VPS13C, SAMD8, LANCL3, ZNF460, UBTFL11, CEP192, SCN4A, ZNF597, HERC1, TMC2, FITM1, UVSSA, RPL23AP23, GPATCH2L, PACC1, ARMCX1, S100A5, SMG1P3, AMER2, AGTPBP1, USP3, PPM1K,
BOLA3P4, CDC42P1, VN1R76P, SERPINE3, TNFRSF13B, XYLT2, ST18, NUP58, APLF, TEX10, CXADR, USP15, APOL2, INTS6, RP11-436H11.1, RICTOR, RP11-578F21.9, COPS3, XPR1, STH, ATM, RP11-611L7.2, ISL2, RP11-27I1.6, UBE3A,
GPR161, TBCE, TBC1D20, SEC22A, CCDC15, RRP8, AC006153.3, PRADC1P1, FER, ARIH1, ULBP1, SRPK3, RBM5, SSX6P, PIAS1, EYA3, GDAP2, BCL11A, DCLRE1B, SBNO1, ELMOD1, ZXDA, C8orf48, GCNT1P1, PLEKHO1,
DHX29, MTNR1B, SLX9, RPS12P20, ERBIN, CYP2AB1P, HMX3, UHRF2, NUDT16L1, TMEM263, ZSCAN12, LTN1, MYL6B, PAGE1, RP11-212F11.1, CYP2R1, RP11-26J3.4, WASHC4, SLC25A39P1, RP3-426I6.2, MYO9A, DLGAP2, CDC42BPA, BNIP3P26, BRWD3,
USP24, COX7A2P1, C3orf18, RPS26P21, DNAJC16, IPO13, RORB, SUCLA2P3, IRX3, NUP210L, FMO4, SYCP2L, BAHD1, RP3-468K18.6, VN1R110P, ZNF589, HAPSTR1, DGCR2, ZCCHC7, BIRC6, RP11-802O23.4, EFEMP2, RP11-15E18.5, VN1R84P
